Organism: Mus musculus
Source: Gene Ontology annotations
Aspect: biological process
Further genes annotated only to more specific terms: 833
Evidence codes: IBA biological aspect of ancestor; IDA direct assay; IEA electronic annotation; IGI genetic interaction; IMP mutant phenotype; ISO sequence orthology; ISS sequence or structural similarity; NAS non-traceable author statement

Genes annotated directly (23):
- Adam33 (a disintegrin and metallopeptidase domain 33): involved in, NAS PMID:12110844
- Ahr (aryl-hydrocarbon receptor): involved in, ISO
- Ankrd2 (ankyrin repeat domain 2): acts upstream of or within, IMP (regulates cytokine production) PMID:24434510
- Casp8 (caspase 8): involved in, IDA PMID:32971525; IEA
- Ccn4 (cellular communication network factor 4): involved in, IEA; ISO
- Elf1 (E74 like ETS transcription factor 1): acts upstream of or within, IGI with Ubash3a PMID:14738763
- F11r (F11 receptor): involved in, IMP PMID:18514073
- Gata3 (GATA binding protein 3): acts upstream of or within, IDA PMID:11093124
- Gpam (glycerol-3-phosphate acyltransferase, mitochondrial): acts upstream of or within, IMP (regulates cytokine production) PMID:18971390
- Iqgap1 (IQ motif containing GTPase activating protein 1): acts upstream of or within, IMP PMID:21709260
- Jph4 (junctophilin 4): acts upstream of or within, IMP PMID:26929330
- Litaf (LPS-induced TN factor): acts upstream of or within, IMP (regulates cytokine production) PMID:16954198 | involved in, IBA
- Lrrc19 (leucine rich repeat containing 19): involved in, IMP PMID:26776522
- Ltf (lactotransferrin): involved in, IEA; ISS; ISO
- Lyn (Lyn proto-oncogene, Src family tyrosine kinase): involved in, IMP PMID:16272347; IMP PMID:20385881
- Map2k3 (mitogen-activated protein kinase kinase 3): acts upstream of or within, IMP PMID:10097111
- S100b (S100 protein, beta polypeptide, neural): involved in, NAS PMID:12645009
- Socs1: acts upstream of or within, IMP PMID:21606371
- Ticam2 (TIR domain containing adaptor molecule 2): acts upstream of or within, IMP PMID:14556004
- Traf3 (TNF receptor-associated factor 3): involved in, IMP PMID:16306937; IEA
- Ubash3a (ubiquitin associated and SH3 domain containing, A): acts upstream of or within, IGI with Elf1 PMID:14738763
- Zbtb32 (zinc finger and BTB domain containing 32): acts upstream of or within, IMP PMID:15542853 | involved in, IBA
- Zfp287 (zinc finger protein 287): acts upstream of or within, IDA PMID:11093124

Genes annotated directly: involved in, IEA (4):
- Zfpm1 (zinc finger protein, multitype 1)
- Stat3 (signal transducer and activator of transcription 3)
- Sphk2 (sphingosine kinase 2)
- Sphk1 (sphingosine kinase 1)

Genes annotated directly: involved in, IBA (46):
- Btnl4 (butyrophilin-like 4)
- Skint4 (selection and upkeep of intraepithelial T cells 4)
- Patz1 (POZ (BTB) and AT hook containing zinc finger 1)
- Zbtb33 (zinc finger and BTB domain containing 33)
- Skint6 (selection and upkeep of intraepithelial T cells 6)
- Zbtb49 (zinc finger and BTB domain containing 49)
- Skint7 (selection and upkeep of intraepithelial T cells 7)
- Skint1 (selection and upkeep of intraepithelial T cells 1)
- Btn1a1 (butyrophilin, subfamily 1, member A1)
- Skint8 (selection and upkeep of intraepithelial T cells 8)
- Litafd (LITAF domain containing)
- Btnl9 (butyrophilin-like 9)
- Btnl10 (butyrophilin-like 10)
- Mog (myelin oligodendrocyte glycoprotein)
- Btnl6 (butyrophilin-like 6)
- Skint2 (selection and upkeep of intraepithelial T cells 2)
- Btnl1 (butyrophilin-like 1)
- Zbtb14 (zinc finger and BTB domain containing 14)
- Skint9 (selection and upkeep of intraepithelial T cells 9)
- Skint5 (selection and upkeep of intraepithelial T cells 5)
- Ermap (erythroblast membrane-associated protein)
- Zbtb25 (zinc finger and BTB domain containing 25)
- Zbtb1 (zinc finger and BTB domain containing 1)
- Btnl12 (butyrophilin-like 12)
- Zbtb45 (zinc finger and BTB domain containing 45)
- Skint3 (selection and upkeep of intraepithelial T cells 3)
- Btnl2 (butyrophilin-like 2)
- Bcl6 (B cell leukemia/lymphoma 6)
- Zfp3 (zinc finger protein 3)
- Cd276 (CD276 antigen)
- Zfp1006 (zinc finger protein 1006)
- Btn2a2 (butyrophilin, subfamily 2, member A2)
- Icosl (icos ligand)
- 5730507C01Rik (RIKEN cDNA 5730507C01 gene)
- Zbtb34 (zinc finger and BTB domain containing 34)
- Zbtb6 (zinc finger and BTB domain containing 6)
- Zbtb12 (zinc finger and BTB domain containing 12)
- Gm17067 (predicted gene 17067)
- Vtcn1 (V-set domain containing T cell activation inhibitor 1)
- Zbtb20 (zinc finger and BTB domain containing 20)
- Zbtb35 (zinc finger and BTB domain containing 35)
- Mynn (myoneurin)
- Skint10 (selection and upkeep of intraepithelial T cells 10)
- Skint11 (selection and upkeep of intraepithelial T cells 11)
- Zbtb24 (zinc finger and BTB domain containing 24)
- Bcl6b (B cell CLL/lymphoma 6, member B)

GO term: regulation of cytokine production
Any process that modulates the frequency, rate, or extent of production of a cytokine.
Identifier: GO:0001817
Synonyms: regulation of cytokine anabolism; regulation of cytokine biosynthesis; regulation of cytokine formation; regulation of cytokine synthesis
Parent terms: is a regulation of gene expression; is a regulation of multicellular organismal process
Regulates: regulates cytokine production
Child terms with annotated genes: negative regulation of cytokine production (338); positive regulation of cytokine production (587); regulation of cytokine production involved in immune response (104); regulation of vascular endothelial growth factor production (37); regulation of type I interferon production (150); regulation of chemokine production (116); regulation of connective tissue growth factor production (2); regulation of granulocyte macrophage colony-stimulating factor production (16); regulation of hepatocyte growth factor production (1); regulation of type II interferon production (127); regulation of interleukin-1 production (125); regulation of interleukin-10 production (67); regulation of interleukin-12 production (65); regulation of interleukin-13 production (20); regulation of interleukin-15 production (1); regulation of interleukin-16 production (1); regulation of interleukin-17 production (45); regulation of interleukin-18 production (14); regulation of interleukin-2 production (68); regulation of interleukin-21 production (2); regulation of interleukin-22 production (1); regulation of interleukin-23 production (10); regulation of interleukin-3 production (4); regulation of interleukin-4 production (32); regulation of interleukin-5 production (19); regulation of interleukin-6 production (176); regulation of interleukin-8 production (107); regulation of type III interferon production (2); regulation of transforming growth factor beta production (36); regulation of granzyme B production (3); regulation of fibroblast growth factor production (11); regulation of platelet-derived growth factor production (3); regulation of interleukin-33 production (1); regulation of cytokine production involved in inflammatory response (77); regulation of glial cell-derived neurotrophic factor production (2); regulation of macrophage colony-stimulating factor production (5); regulation of tumor necrosis factor superfamily cytokine production (204); regulation of endothelin production (5)
